familial isolated deficiency of vitamin E
Homo sapiens, Rat Genome Database disease ontology annotations

A vitamin metabolic disorder characterized by progressive spino-cerebellar ataxia, loss of proprioception, areflexia, and marked deficiency in vitamin E that has material basis in homozygous or compound heterozygous mutation in the TTPA gene on chromosome 8q12.

Identifier: DOID:0090028
Synonyms: ataxia and retinitis pigmentosa with isolated vitamin E deficiency; ataxia with isolated vitamin E deficiency; ataxia with vitamin E deficiency; AVED; familial isolated vitamin E deficiency; Friedreich ataxia phenotype with selective vitamin E deficiency
Parent terms: is a vitamin metabolic disorder; is a autosomal recessive cerebellar ataxia; is a Vitamin E Deficiency
Evidence codes: EXP inferred from experiment; IAGP association of genotype and phenotype; ISS sequence or structural similarity

Genes annotated directly (4):
- APOA1 (apolipoprotein A1): EXP from CTD PMID:18458655
- APOB (apolipoprotein B): EXP from CTD PMID:18458655
- HLCS (holocarboxylase synthetase): IAGP from ClinVar PMID:25741868
- TTPA (alpha tocopherol transfer protein): EXP from CTD PMID:10896705; IAGP from ClinVar; IAGP from OMIM; 17 more
